Organism: Homo sapiens
Source: Enrichr library Jensen DISEASES
Set type: genes associated with a disease
Resource: http://diseases.jensenlab.org/

Genes (12):
- ADORA1 (adenosine A1 receptor)
- CCK (cholecystokinin)
- CCL28 (C-C motif chemokine ligand 28)
- FOSB (FosB proto-oncogene, AP-1 transcription factor subunit)
- GPSM2 (G protein signaling modulator 2)
- GRIA1 (glutamate ionotropic receptor AMPA type subunit 1)
- HSA-MIR-873-5P
- NISCH (nischarin)
- OXT (oxytocin/neurophysin I prepropeptide)
- SLC1A2 (solute carrier family 1 member 2)
- TH (tyrosine hydroxylase)
- ZCRB1 (zinc finger CCHC-type and RNA binding motif containing 1)

Gene set: Morphine dependence
